Organism: Rattus norvegicus
Source: Alliance of Genome Resources disease annotations
Evidence codes: IEA electronic annotation

Associated genes (1):
- Dse (dermatan sulfate epimerase): implicated via orthology, IEA based on DSE (Hsa)

Disease: Ehlers-Danlos syndrome musculocontractural type 2
An Ehlers-Danlos syndrome that is characterized by progressive multisystem fragility-related manifestations, including joint dislocations and deformities; skin hyperextensibility, bruisability, and fragility, with recurrent large subcutaneous hematomas; cardiac valvular, respiratory, gastrointestinal, and ophthalmologic complications; and myopathy, featuring muscle hypoplasia, muscle weakness, and an abnormal muscle fiber pattern in histology in adulthood, resulting in gross motor developmental delay and that has material basis in homozygous mutation in the DSE gene on chromosome 6q22.
Identifier: DOID:0080737
Synonyms: DSE-RELATED CONDITION; EDSMC2
Parent terms: is a autosomal recessive disease; is a arthrogryposis multiplex congenita; is a clubfoot; is a Ehlers-Danlos syndrome; is a Adducted Thumbs Syndrome
